microRNA set: cardiac muscle cell action potential involved in contraction (GO:0086002)
Species: Rattus norvegicus
Database: miEAA, GO Annotations indirect mature

microRNAs (3):
- rno-miR-1-3p
- rno-miR-16-5p
- rno-miR-7a-5p
